Pathway: GRB2:SOS provides linkage to MAPK signaling for Integrins
Species: Rattus norvegicus
Database: Reactome, Enrichment Map gene sets
Identifier: R-RNO-354194.1
Note: members projected from human orthologs

Genes (14):
- Tln1 (talin 1)
- Apbb1ip (amyloid beta precursor protein binding family B member 1 interacting protein)
- Src (SRC proto-oncogene, non-receptor tyrosine kinase)
- Fgg (fibrinogen gamma chain)
- Fgb (fibrinogen beta chain)
- Fga (fibrinogen alpha chain)
- Grb2 (growth factor receptor bound protein 2)
- Rap1a (RAP1A, member of RAS oncogene family)
- Ptk2 (protein tyrosine kinase 2)
- Rap1b (RAP1B, member of RAS oncogene family)
- Sos1 (SOS Ras/Rac guanine nucleotide exchange factor 1)
- Itgb3 (integrin subunit beta 3)
- Itga2b (integrin subunit alpha 2b)
- Fn1 (fibronectin 1)
